Organism: Homo sapiens
Source: Rat Genome Database disease ontology annotations
Evidence codes: EXP inferred from experiment; IAGP association of genotype and phenotype; IEP expression pattern; ISO sequence orthology

Genes annotated directly (44):
- COMT (catechol-O-methyltransferase): susceptibility, IAGP PMID:26345603
- HCRT (hypocretin neuropeptide precursor): IEP PMID:30117237
- CSTB (cystatin B): EXP from CTD PMID:19747051
- PGR (progesterone receptor): EXP from CTD PMID:19747051
- ABCA8 (ATP binding cassette subfamily A member 8): EXP from CTD PMID:35837087
- TOP1 (DNA topoisomerase I): EXP from CTD PMID:30132517
- ITPA (inosine triphosphatase): EXP from CTD PMID:23029095
- ERCC4 (ERCC excision repair 4, endonuclease catalytic subunit): EXP from CTD PMID:20062074
- SULT1A1 (sulfotransferase family 1A member 1): EXP from CTD PMID:30120701
- CD274 (CD274 molecule): EXP from CTD PMID:22396772
- CCNE1 (cyclin E1): EXP from CTD PMID:19385967
- CRLF2 (cytokine receptor like factor 2): EXP from CTD PMID:22904298
- FLT1 (fms related receptor tyrosine kinase 1): EXP from CTD PMID:23146280
- CRABP2 (cellular retinoic acid binding protein 2): EXP from CTD PMID:8400267
- CHD5 (chromodomain helicase DNA binding protein 5): EXP from CTD PMID:26121086
- HMGCS2 (3-hydroxy-3-methylglutaryl-CoA synthase 2): EXP from CTD PMID:27816970
- PTPN14 (protein tyrosine phosphatase non-receptor type 14): EXP from CTD PMID:26121086
- CTSL (cathepsin L): EXP from CTD PMID:19747051
- CST3 (cystatin C): EXP from CTD PMID:19747051
- TOP2A (DNA topoisomerase II alpha): EXP from CTD PMID:20079691
- ERBB2 (erb-b2 receptor tyrosine kinase 2): EXP from CTD PMID:20079691
- YAP1 (Yes1 associated transcriptional regulator): EXP from CTD PMID:26121086
- VEGFC (vascular endothelial growth factor C): EXP from CTD PMID:26124351
- ABCA12 (ATP binding cassette subfamily A member 12): EXP from CTD PMID:35837087
- DOCK8 (dedicator of cytokinesis 8): EXP from CTD PMID:26121086
- CXCL5 (C-X-C motif chemokine ligand 5): EXP from CTD PMID:22607768
- ERBB3 (erb-b2 receptor tyrosine kinase 3): EXP from CTD PMID:21638049
- SLC19A1 (solute carrier family 19 member 1): EXP from CTD PMID:17255265
- NT5C2 (5'-nucleotidase, cytosolic II): EXP from CTD PMID:23377183
- EEF2 (eukaryotic translation elongation factor 2): EXP from CTD PMID:21554491
- CXCL13 (C-X-C motif chemokine ligand 13): EXP from CTD PMID:22607768
- ABCC10 (ATP binding cassette subfamily C member 10): EXP from CTD PMID:35837087
- CXCL12 (C-X-C motif chemokine ligand 12): EXP from CTD PMID:22607768
- ATP7A (ATPase copper transporting alpha): EXP from CTD PMID:22304828
- CTNNB1 (catenin beta 1): EXP from CTD PMID:34019859
- MMP7 (matrix metallopeptidase 7): EXP from CTD PMID:25596746
- HRAS (HRas proto-oncogene, GTPase): EXP from CTD PMID:26121086
- MGMT (O-6-methylguanine-DNA methyltransferase): EXP from CTD PMID:20131314
- POMC (proopiomelanocortin): EXP from CTD PMID:20078871
- ABCB8 (ATP binding cassette subfamily B member 8): EXP from CTD PMID:35837087
- ABCB6 (ATP binding cassette subfamily B member 6 (LAN blood group)): EXP from CTD PMID:35837087
- CYP19A1 (cytochrome P450 family 19 subfamily A member 1): EXP from CTD PMID:28112739
- NPY2R (neuropeptide Y receptor Y2): ISO PMID:37572954
- KRAS (KRas proto-oncogene, GTPase): EXP from CTD PMID:26121086

Disease: Recurrence
The return of a sign, symptom, or disease after a remission.
Identifier: DOID:9002801
Synonyms: disease recurrence; Recrudescence; Recrudescences; Recurrences; Relapse; Relapses
Parent terms: is a Disease Attributes
